Organism: Drosophila melanogaster
Source: Alliance of Genome Resources curated wild-type expression

Genes expressed here (12):
- gsb (gooseberry): (first instar larval stage, in situ reporter) PMID:20823069
- nab (nab): (third instar larval stage, in situ reporter) PMID:23633511
- hth (homothorax): (first instar larval stage, immunohistochemistry) PMID:23633511
- Dh44 (Diuretic hormone 44): (larval stage, immunohistochemistry) PMID:29043393; (larval stage, in situ reporter) PMID:29043393
- sqz (squeeze): (larval stage, in situ reporter) PMID:17442544
- abd-A (abdominal A): (first instar larval stage, immunohistochemistry) PMID:23633511
- gsb-n (gooseberry-neuro): (first instar larval stage, in situ reporter) PMID:20823069
- Lk (Leucokinin): (third instar larval stage, in situ reporter) PMID:30457986; (embryonic stage, in situ reporter) PMID:29043393; 7 more
- bero (belly roll): (third instar larval stage, in situ reporter) PMID:37309249
- hkb (huckebein): (first instar larval stage, in situ reporter) PMID:20823069
- Ubx (Ultrabithorax): (first instar larval stage, immunohistochemistry) PMID:23633511
- unpg (unplugged): (first instar larval stage, in situ reporter) PMID:20823069

Structure: larval abdominal ganglion Leucokinin neuron
Larval neuron that expresses Leucokinin (FBgn0028418) whose cell body is located ventrolaterally in each neuromere of the abdominal ganglion. Each neuron produces a pair of axons, one of which projects dorsally and emerges from the ventral ganglia through an anterior segmental nerve of each hemineuromere. The other branch divides centrally into two branches: one send its neurites to the anterior ABLK and the other ventrally to the posterior ABLK. From each segmental nerve one axon emerges that synapses to the adjacent segment border muscle, close to the spiracle (Haro et al., 2010; Landgraf et al., 2003). These synapses lack the typical morphology of motor-neuron synapses (Landgraf et al., 2003) and are not glutamatergic (Haro et al., 2010). There is one pair of neurons in each of seven abdominal neuromeres (de Haro et al., 2010).
Identifier: FBbt:00110053
Synonyms: larval ABLK neuron; larval Leucokinin ABLK neuron of the abdominal ganglion
Parent terms: is a abdominal neuron; is a larval Leucokinin neuron of the central nervous system
